# ditrans,polycis-undecaprenyl-diphosphate synthase [(2E,6E)-farnesyl-diphosphate specific] activity

Organism: Pseudomonas aeruginosa PAO1
Source: Gene Ontology annotations
Aspect: molecular function
Evidence codes: IBA biological aspect of ancestor; IEA electronic annotation

Catalysis of the reaction: (2E,6E)-farnesyl diphosphate + 8 isopentenyl diphosphate = di-trans,octa-cis-undecaprenyl diphosphate + 8 diphosphate.

Genes annotated directly (1):
- uppS (ditrans,polycis-undecaprenyl-diphosphate synthase): enables, IEA; IBA

Identifier: GO:0008834
Synonyms: di-trans,poly-cis-decaprenylcistransferase activity; di-trans,poly-cis-undecaprenyl-diphosphate synthase activity; undecaprenyl diphosphate synthase activity
Parent terms: is a ditrans,polycis-polyprenyl diphosphate synthase [(2E,6E)-farnesyl diphosphate specific] activity
